Set: H290
Species: Homo sapiens
Database: Harmonizome dataset COSMIC Cell Line Gene Mutation Profiles
Description: cell line derived from -666 (Catalogue of Somatic Mutations In Cancer)
Set type: cell line
Association: gene-cell line associations by mutation of gene in cell line
Measurement: gene mutation by data aggregation

Genes (279):
ABCF3, ADAM11, ADAMTSL2, ADGRA1, ADGRE3, AGO4, AMBRA1, ANKFY1, ANKIB1, ANKRD26, ANKRD36C, ANXA13, ARHGEF5, ARMC3, ASB18, ATM, ATP10B, ATP10D, ATRIP, AUP1, AXIN2, B4GALT3, BBIP1, BICD2, BMAL1,
BMPR2, BPIFB6, BPTF, BTAF1, C5, CA2, CAMK1G, CAPG, CASP8AP2, CC2D1B, CCDC157, CCDC68, CCDC77, CD22, CD248, CD72, CDC42SE2, CDRT15L2, CEP63, CERS4, CFAP46, CHD5, CHD6, CHKB, CHST15,
CKAP5, CLCN2, CLEC12A, CLSTN1, CNNM1, CNTNAP5, COX6B2, CPED1, CPZ, CSMD2, CSMD3, CSNK1A1L, CTAGE1, CTTN, CUBN, CYB5R2, D2HGDH, DAGLA, DCDC1, DDX12P, DEFB1, DISP1, DNAH10, DNAH17, DOCK6,
DPPA3, DPY19L1, DPYSL3, DROSHA, DTX4, DYNC1H1, DYNC2I1, ECE2, EGR1, EIF2D, ELAPOR2, ELFN1, EMP1, ENO4, ENTR1, EPB41, EPC2, EPG5, ERCC4, ETFBKMT, EXOC5, EXOSC1, FAS, FBN2, FBXL15,
FBXO43, FGD1, FGD3, FUCA1, GAPDH, GPKOW, GPRIN1, GSR, GTF2H2, H2BC18, H3-7, HAUS3, HEG1, HEPH, HGS, HIP1R, HIVEP3, HKDC1, HLA-C, HMX2, HNF1A, HNRNPA1L2, HPSE2, IFNGR2, IL17F,
IL17RE, INSM1, INTS2, INTS4, ITGB2, KANK1, KAT6A, KCNK7, KCNMB2, KCNU1, KIAA0319, KIAA1671, KRT83, LACTB2, LAMA1, LCN15, LHFPL3, LIG3, LIMCH1, LPO, LRFN2, LRP4, LRRC43, MACROH2A1, MAP3K11,
MAS1, MATR3, MDFI, MED12, MED16, MEP1A, MEX3C, MKI67, MLPH, MMP1, MRGPRG, MROH2A, MUC16, MUC4, MUC5AC, MUC5B, MUTYH, MVP, MYH8, MYO1A, MYT1L, NANOS1, NBPF10, NEDD9, NFATC2IP,
NLGN4X, NLRP1, NOTCH2, NPHS1, NR1H4, OMD, OR51F2, OR8I2, PALD1, PAPPA2, PARP6, PCNX2, PCSK5, PDZD2, PEAR1, PFKL, PI4K2B, PI4KB, PIDD1, PLCE1, PLCXD3, PNMA3, PNPLA3, POM121L2, PPFIBP1,
PPL, PRR12, PRRT3, PTEN, PTK2, PTK2B, RAB11FIP5, RAD17, RALGDS, RBM20, RBPJL, RNF167, RNF214, RPL17P39, RSF1, RSPH9, SEC23B, SEMA5A, SENP7, SERPINE3, SERPINI1, SETBP1, SF3B2, SH3KBP1, SLC22A8,
SLC26A9, SLC5A7, SLC6A9, SLC9D1, SNTB1, SPACA4, SRCAP, SRPK2, SSX1, STK32C, STOX2, SUPT20H, SYCP2, SYNPO2, SYTL2, TARS1, TAS1R1, TCP11, TDH, THOC2, TIGD7, TM7SF2, TM9SF2, TMPRSS13, TNN,
TRIM42, TRIM5, TRPM3, TTN, UBR2, UBXN1, UGGT2, UGT2B4, UPF1, URGCP, USP19, USP20, USP53, VIPR2, VPS53, XAF1, XG, YEATS2, ZBTB47, ZBTB5, ZDHHC17, ZNF174, ZNF232, ZNF302, ZNF33B,
ZNF57, ZNF714, ZNFX1, ZZEF1
